cow
Homo sapiens, Harmonizome dataset GeneRIF Biological Term Annotations

Set type: biological term
Association: gene-biological term associations from literature-supported statements describing functions of genes
Measurement: association by literature curation

Genes (11):
NDUFA9, PRNP, RNASE3, NRXN3, PTPN22, TNF, IL1B, AFDN, CFTR, DPP6, IL6
